Organism: Caenorhabditis elegans
Source: GTRD 18.06
Method: at least one ChIP-seq meta-cluster of the factor in the promoter, -1000 to +100 bp from the transcription start site

Bound genes (1):
rpr-1

Factor: F55B11.4 (UPAR/Ly6 domain-containing protein)
